Organism: Canis lupus familiaris
Source: Gene Ontology annotations
Aspect: biological process
Evidence codes: IBA biological aspect of ancestor; IEA electronic annotation

Genes annotated directly (2):
- ODAD3: involved in, IEA; IBA
- DNAH8 (dynein axonemal heavy chain 8): involved in, IBA

Genes annotated directly: involved in, IBA; IEA (8):
CCDC63, DNAAF11, DNAAF4, DNAI1, DNAI2, DNAL1, ODAD1, ZMYND10

Genes annotated directly: involved in, IEA (6):
DNAAF1 DNAAF19 DNAAF5 DNAAF6 DNAH17 ODAD4

GO term: outer dynein arm assembly
The aggregation, arrangement and bonding together of a set of components to form an axonemal dynein outer arm, an outer arm structure present on the outer doublet microtubules of ciliary and flagellar axonemes.
Identifier: GO:0036158
Synonyms: ODA assembly
Parent terms: is a axonemal dynein complex assembly
